Organism: Homo sapiens
Source: Harmonizome dataset CTD Gene-Chemical Interactions
Set type: chemical
Association: gene-chemical associations by manual literature curation
Measurement: association by literature curation

Genes (44):
- BAX (BCL2 associated X, apoptosis regulator)
- BCL2 (BCL2 apoptosis regulator)
- BID (BH3 interacting domain death agonist)
- BIRC5 (baculoviral IAP repeat containing 5)
- CASP3 (caspase 3)
- CASP8 (caspase 8)
- CASP9 (caspase 9)
- CCNA2 (cyclin A2)
- CCND1 (cyclin D1)
- CCNE1 (cyclin E1)
- CDK2 (cyclin dependent kinase 2)
- CDK4 (cyclin dependent kinase 4)
- CDKN1A (cyclin dependent kinase inhibitor 1A)
- CYP1A1 (cytochrome P450 family 1 subfamily A member 1)
- CYP1A2 (cytochrome P450 family 1 subfamily A member 2)
- EGLN1 (egl-9 family hypoxia inducible factor 1)
- FAS (Fas cell surface death receptor)
- FASLG (Fas ligand)
- FOS (Fos proto-oncogene, AP-1 transcription factor subunit)
- GCLC (glutamate-cysteine ligase catalytic subunit)
- GCLM (glutamate-cysteine ligase modifier subunit)
- GSR (glutathione-disulfide reductase)
- HIF1A (hypoxia inducible factor 1 subunit alpha)
- HMOX1 (heme oxygenase 1)
- JUN (Jun proto-oncogene, AP-1 transcription factor subunit)
- KDR (kinase insert domain receptor)
- MAP2K4 (mitogen-activated protein kinase kinase 4)
- MAP2K6 (mitogen-activated protein kinase kinase 6)
- MAP2K7 (mitogen-activated protein kinase kinase 7)
- MAP3K5 (mitogen-activated protein kinase kinase kinase 5)
- MAPK1 (mitogen-activated protein kinase 1)
- MAPK3 (mitogen-activated protein kinase 3)
- MMP7 (matrix metallopeptidase 7)
- NFE2L2 (NFE2 like bZIP transcription factor 2)
- RAF1 (Raf-1 proto-oncogene, serine/threonine kinase)
- RB1 (RB transcriptional corepressor 1)
- SOD1 (superoxide dismutase 1)
- STAT3 (signal transducer and activator of transcription 3)
- TAS2R50 (taste 2 receptor member 50)
- TGFB1 (transforming growth factor beta 1)
- TNF (tumor necrosis factor)
- TP53 (tumor protein p53)
- VEGFA (vascular endothelial growth factor A)
- XIAP (X-linked inhibitor of apoptosis)

Gene list: andrographolide
A labdane diterpenoid isolated from the leaves and roots of Andrographis paniculata that exhibits anti-HIV, anti-inflammatory and antineoplastic properties. (Chemical Entities of Biological Interest Ontology, CHEBI_65408)
Link: http://ctdbase.org/detail.go?type=chem&acc=C030419
